Organism: Mus musculus
Source: Mouse Genome Informatics, Mammalian Phenotype annotations of single-gene genotypes

Genes whose perturbation gives this phenotype (1):
- Hesx1 (homeobox gene expressed in ES cells): Hesx1<tm1Icar>/Hesx1<tm1Icar> PMID:9620767

Phenotype: absent otic vesicle
absence of the simple epithelial sac formed from the otic placode that gives rise to the structures of the inner ear
Identifier: MP:0004309
Synonyms: absent acoustic vesicle; absent auditory vesicle; absent otocyst
Parent terms: is a abnormal otic vesicle morphology
